microRNA set: WP1403 AMPK signaling
Species: Homo sapiens
Database: miEAA, miRWalk Pathways mature

microRNAs (162):
hsa-miR-17-5p, hsa-miR-370-3p, hsa-miR-30d-5p, hsa-miR-26a-5p, hsa-miR-30a-5p, hsa-miR-615-3p, hsa-miR-124-3p, hsa-miR-23b-3p, hsa-miR-7-5p, hsa-miR-572, hsa-miR-484, hsa-miR-340-5p, hsa-miR-25-3p, hsa-miR-15a-5p, hsa-miR-146a-5p, hsa-miR-326, hsa-miR-320a-3p, hsa-miR-766-3p, hsa-miR-30e-5p, hsa-miR-20b-5p, hsa-miR-942-5p, hsa-miR-18a-5p, hsa-miR-2110, hsa-miR-130b-5p, hsa-miR-144-3p,
hsa-miR-654-3p, hsa-miR-612, hsa-miR-145-5p, hsa-miR-20a-5p, hsa-let-7e-5p, hsa-miR-298, hsa-miR-10a-5p, hsa-miR-148b-3p, hsa-miR-485-5p, hsa-miR-520a-3p, hsa-miR-378a-3p, hsa-miR-186-5p, hsa-miR-24-3p, hsa-miR-125b-5p, hsa-miR-519d-3p, hsa-miR-196a-5p, hsa-miR-29a-3p, hsa-miR-28-5p, hsa-miR-657, hsa-miR-519e-3p, hsa-miR-302b-3p, hsa-miR-100-5p, hsa-miR-520b-3p, hsa-miR-128-3p, hsa-let-7f-5p,
hsa-miR-652-3p, hsa-miR-877-5p, hsa-miR-185-5p, hsa-miR-515-3p, hsa-miR-30c-5p, hsa-miR-345-5p, hsa-miR-99b-5p, hsa-miR-143-3p, hsa-miR-214-3p, hsa-miR-505-5p, hsa-miR-629-5p, hsa-miR-122-5p, hsa-miR-504-5p, hsa-miR-765, hsa-miR-708-5p, hsa-miR-1268a, hsa-miR-208b-3p, hsa-miR-302d-3p, hsa-miR-519b-3p, hsa-miR-877-3p, hsa-miR-1296-5p, hsa-miR-342-3p, hsa-miR-296-3p, hsa-miR-423-5p, hsa-miR-146b-5p,
hsa-miR-503-5p, hsa-miR-324-5p, hsa-miR-302c-3p, hsa-miR-454-3p, hsa-miR-519c-3p, hsa-miR-208a-3p, hsa-miR-519a-3p, hsa-miR-423-3p, hsa-miR-34a-5p, hsa-miR-126-3p, hsa-miR-330-3p, hsa-miR-299-5p, hsa-miR-18a-3p, hsa-miR-150-5p, hsa-miR-215-5p, hsa-miR-99b-3p, hsa-miR-769-3p, hsa-miR-605-5p, hsa-miR-98-5p, hsa-miR-223-3p, hsa-miR-449a, hsa-miR-133a-3p, hsa-miR-132-3p, hsa-miR-149-5p, hsa-miR-106b-5p,
hsa-miR-106a-5p, hsa-miR-19b-3p, hsa-miR-9-5p, hsa-miR-520h, hsa-miR-181b-5p, hsa-miR-92a-1-5p, hsa-let-7b-5p, hsa-miR-184, hsa-miR-589-3p, hsa-miR-149-3p, hsa-miR-197-3p, hsa-miR-380-5p, hsa-miR-93-3p, hsa-miR-27a-3p, hsa-miR-222-3p, hsa-miR-375-3p, hsa-miR-744-5p, hsa-miR-103a-3p, hsa-miR-1-3p, hsa-miR-155-5p, hsa-miR-21-5p, hsa-miR-192-5p, hsa-miR-130b-3p, hsa-miR-346, hsa-miR-26b-5p,
hsa-miR-335-5p, hsa-miR-96-5p, hsa-miR-99a-5p, hsa-miR-125a-5p, hsa-miR-1303, hsa-miR-1229-3p, hsa-miR-27b-3p, hsa-miR-92b-3p, hsa-miR-639, hsa-miR-29b-3p, hsa-miR-10b-5p, hsa-miR-34c-5p, hsa-miR-92a-3p, hsa-miR-1260b, hsa-miR-376a-3p, hsa-mir-31, hsa-miR-302a-3p, hsa-miR-372-3p, hsa-miR-212-3p, hsa-miR-34b-5p, hsa-miR-29c-3p, hsa-miR-93-5p, hsa-miR-16-5p, hsa-miR-451a, hsa-miR-608,
hsa-miR-363-3p, hsa-miR-32-5p, hsa-miR-221-3p, hsa-miR-195-5p, hsa-miR-183-5p, hsa-miR-331-3p, hsa-miR-339-5p, hsa-let-7a-5p, hsa-miR-324-3p, hsa-miR-1285-3p, hsa-miR-193b-3p, hsa-miR-182-5p
